microRNA set: mir-500
Organism: Mus musculus
Source: miEAA, miRBase Family precursor

microRNAs (2):
mmu-mir-501, mmu-mir-500
